Organism: Escherichia coli K-12
Source: Gene Ontology annotations
Aspect: molecular function
Evidence codes: EXP inferred from experiment; IEA electronic annotation

Genes annotated directly (1):
- trmJ (tRNA Cm32/Um32 methyltransferase): enables, EXP PMID:16848900; EXP PMID:24951554; EXP PMID:26202969; IEA

GO term: tRNA (cytidine(32)/uridine(32)-2'-O-ribose)-methyltransferase activity
Catalysis of the reaction: cytidine(32)/uridine(32) in tRNA + S-adenosyl-L-methionine = 2'-O-methylcytidine(32)/2'-O-methyluridine(32) in tRNA + H+ + S-adenosyl-L-homocysteine.
Identifier: GO:0160206
Synonyms: TrMet(Xm32) activity; tRNA (cytidine(32)/uridine(32)-2'-O)-methyltransferase activity
Parent terms: is a tRNA (uridine) methyltransferase activity; is a tRNA (cytidine) methyltransferase activity
